Organism: Homo sapiens
Source: DGIdb

Targets (14):
- ALOX15B (arachidonate 15-lipoxygenase type B): DTC
- ATXN2 (ataxin 2): DTC
- CYP1A2 (cytochrome P450 family 1 subfamily A member 2): DTC
- CYP2C19 (cytochrome P450 family 2 subfamily C member 19): DTC
- EHMT2 (euchromatic histone lysine methyltransferase 2): DTC
- HSD17B10 (hydroxysteroid 17-beta dehydrogenase 10): DTC
- MAPT (microtubule associated protein tau): DTC
- NFKB1 (nuclear factor kappa B subunit 1): DTC
- P2RX7 (purinergic receptor P2X 7): modulator; GuideToPharmacology
- PRKCE (protein kinase C epsilon): inhibitor; GuideToPharmacology
- RGS4 (regulator of G protein signaling 4): DTC
- THPO (thrombopoietin): DTC
- TP53 (tumor protein p53): DTC
- VDR (vitamin D receptor): DTC

Compound: CHELERYTHRINE
